Organism: Homo sapiens
Source: Harmonizome dataset GeneRIF Biological Term Annotations
Set type: biological term
Association: gene-biological term associations from literature-supported statements describing functions of genes
Measurement: association by literature curation

Genes (309):
ITGAM SUMO2 PRKN FOXM1 ST3GAL1 SCN11A PDIA2 HSPA9 IL1R1 SUGT1 AHR EWSR1 TLR2 MAPK14 XRCC5 DDB1 SNIP1 HSPA4 OSTC EP300 TIMP1 DNASE1 HSPA1A RPA1 XRCC6
MAPK3 SLC6A4 HSPA1L YWHAG ITGB4 MARCKS TERT HUWE1 HIKESHI TRD HNRNPM HSPBP1 SERPINH1 STUB1 PPP2R5C ALPI KDR CDK1 STAT1 SCN2A NQO1 CASQ1 SNCA LONP1 RAD51
ADCYAP1R1 TARDBP OLA1 NFATC3 NFE2L2 TAF15 EPHA2 EEF2K LRP1 EDN1 CYP1A1 DRD2 ATP2C1 NOS3 ILK E2F1 CASP10 TRAP1 HSPA8 HSP90AA2P NTRK2 ELN HMGB1 HSF4 TPT1
RGS3 AQP2 PGLYRP1 HSPB1 CLPB PRKD1 CAT NFKB1 TAF9 H4C14 IL2RA HSPB6 KLRK1 CASP3 ALOX15 HMOX1 SRY PLAUR TARP TNK2 CCN2 PTGES NR3C2 BCL2L11 ZFAND2A
TNPO1 BRCA1 THEM4 MMP12 YWHAZ KRT18 TOPBP1 PSMB8 CLSPN B2M SNCG MRE11 RIGI THBS1 EIF5A IRS1 CFL1 TAF6 CSNK2A1 HSPA2 APOA1 HSPA6 XRN2 IL10 VHL
ATG7 MTAP HSPB8 CTSC CDC37 ADRB2 CD4 PRNP HSPA1B CYP1B1 FAM162A PRKDC SERPINB4 CIITA PLK1 MMP9 NFKBIA KIR2DS2 PPID MTF1 SUMO3 MIR1908 MRPS12 WT1 ERN1
CMA1 RNF7 AKT1 HSF1 EGLN1 HSP90AB1 ACE ATF4 HSPH1 ABCB1 MMS19 HSPB2 TAF5 H3C14 ATP2A2 CRYAA HSPE1 VIPR2 IDO1 KLF6 VDR RCOR1 SOD1 MAPK8 CDKN2A
ELAVL1 TCIM ESR1 PRKCI PSIP1 BMP4 PRKCD KAT5 UCP2 CD247 CALM1 MMP3 S100B IL33 MMP2 IDH2 FGF1 FOXP3 DNAJB1 MTOR CLPP TF PARP1 KCNH2 NEWENTRY
LEP TIAM1 FOS FGFR1 FBN1 TRPM8 PSMB9 PRKCA PIM1 KIR2DL3 TUBA1B VEGFA OCLN SP1 BGN IFNG TP53 SPDEF MIR34A STK11 NOS2 YWHAE CSE1L H2AX MSRB3
OGT CBFB HSP90B1 CACNA2D3 HSP90AA1 HSF2 CUL5 RELA F12 TXNIP TRPV1 CRYGS MMP1 PRKCE CRYBA1 CST3 FUS ENDOG ITGA6 NPC1L1 MYH9 FASLG RYR1 IL1B ICAM1
KNG1 XPO1 RHOB CFL2 RNF207 SIRT1 MAPT TGFB1 HAVCR1 SERPINA1 SERPINA7 MAP2K6 HSPB7 FHIT IL6 APOE PIK3CG NCOA6 ITGAV DNAJB6 HSPD1 CCND1 HTT APP SERPINB3
SERPINA3 GCNT1 DUSP1 GHRL RAD9A TNFSF10 UCP1 NLRP12 TLR4 MAPKAPK5 SCN9A CRYAB CHEK1 MGP PRF1 FABP1 AR ATXN3 BAG3 OXR1 LCN2 CALCA IGF1 HIF1A MFRP
FOXL2 PTK2 IL18 CLU TRPV2 HEXD NOS1 MAPK1 RAD17

Gene set: heat
